phosphatidylinositol 3-kinase regulatory subunit binding (GO:0036312)
Homo sapiens, miEAA, GO Annotations indirect mature

microRNAs (167):
hsa-let-7b-5p hsa-miR-106b-5p hsa-miR-1229-5p hsa-miR-125a-3p hsa-miR-1272 hsa-miR-1273h-5p hsa-miR-129-5p hsa-miR-1293 hsa-miR-1343-5p hsa-miR-149-3p hsa-miR-149-5p hsa-miR-1827 hsa-miR-186-5p hsa-miR-18a-3p hsa-miR-1910-3p hsa-miR-194-5p hsa-miR-197-5p hsa-miR-200c-3p hsa-miR-203b-3p hsa-miR-21-5p hsa-miR-212-5p hsa-miR-215-3p hsa-miR-2467-3p hsa-miR-26a-5p hsa-miR-302a-3p
hsa-miR-302b-3p hsa-miR-302c-3p hsa-miR-302d-3p hsa-miR-302e hsa-miR-3064-5p hsa-miR-30b-3p hsa-miR-30c-1-3p hsa-miR-30c-2-3p hsa-miR-3132 hsa-miR-3144-5p hsa-miR-3150a-3p hsa-miR-3175 hsa-miR-3190-5p hsa-miR-3191-3p hsa-miR-3194-3p hsa-miR-32-5p hsa-miR-324-3p hsa-miR-326 hsa-miR-330-5p hsa-miR-331-3p hsa-miR-335-5p hsa-miR-338-3p hsa-miR-340-3p hsa-miR-3612 hsa-miR-363-5p
hsa-miR-3663-5p hsa-miR-3672 hsa-miR-3675-3p hsa-miR-3689a-3p hsa-miR-3689b-3p hsa-miR-3689c hsa-miR-371a-5p hsa-miR-371b-5p hsa-miR-372-3p hsa-miR-372-5p hsa-miR-373-3p hsa-miR-373-5p hsa-miR-377-5p hsa-miR-378a-5p hsa-miR-3907 hsa-miR-3926 hsa-miR-3929 hsa-miR-3934-5p hsa-miR-4257 hsa-miR-4293 hsa-miR-4294 hsa-miR-4478 hsa-miR-4483 hsa-miR-455-3p hsa-miR-4649-3p
hsa-miR-4651 hsa-miR-4652-5p hsa-miR-4667-5p hsa-miR-4684-5p hsa-miR-4700-5p hsa-miR-4717-3p hsa-miR-4728-5p hsa-miR-4757-5p hsa-miR-4786-5p hsa-miR-4794 hsa-miR-485-5p hsa-miR-486-3p hsa-miR-500b-3p hsa-miR-5090 hsa-miR-512-3p hsa-miR-520a-3p hsa-miR-520b-3p hsa-miR-520c-3p hsa-miR-520d-3p hsa-miR-520e-3p hsa-miR-548c-3p hsa-miR-548s hsa-miR-5691 hsa-miR-5707 hsa-miR-608
hsa-miR-6086 hsa-miR-6131 hsa-miR-616-5p hsa-miR-637 hsa-miR-640 hsa-miR-6499-3p hsa-miR-650 hsa-miR-6504-5p hsa-miR-6511a-5p hsa-miR-6516-5p hsa-miR-664a-5p hsa-miR-665 hsa-miR-6732-5p hsa-miR-6744-3p hsa-miR-6745 hsa-miR-6748-5p hsa-miR-6752-5p hsa-miR-6756-5p hsa-miR-6763-5p hsa-miR-6766-5p hsa-miR-6769a-5p hsa-miR-6769b-5p hsa-miR-6771-3p hsa-miR-6773-3p hsa-miR-6775-5p
hsa-miR-6777-3p hsa-miR-6778-3p hsa-miR-6779-5p hsa-miR-6780a-5p hsa-miR-6784-5p hsa-miR-6785-5p hsa-miR-6788-5p hsa-miR-6790-3p hsa-miR-6793-3p hsa-miR-6799-5p hsa-miR-6805-3p hsa-miR-6807-5p hsa-miR-6810-5p hsa-miR-6821-3p hsa-miR-6822-3p hsa-miR-6825-5p hsa-miR-6827-3p hsa-miR-6842-5p hsa-miR-6843-3p hsa-miR-6847-5p hsa-miR-6848-3p hsa-miR-6849-3p hsa-miR-6864-3p hsa-miR-6878-3p hsa-miR-6879-3p
hsa-miR-6883-5p hsa-miR-6884-5p hsa-miR-7106-5p hsa-miR-7110-5p hsa-miR-7155-5p hsa-miR-7158-3p hsa-miR-7160-5p hsa-miR-760 hsa-miR-764 hsa-miR-8055 hsa-miR-8057 hsa-miR-8065 hsa-miR-8089 hsa-miR-887-5p hsa-miR-92a-3p hsa-miR-92b-3p hsa-miR-939-5p
